# RP11-757F18.5

Organism: Homo sapiens
Source: miEAA, NPInter precursor

microRNAs (2):
- hsa-mir-137
- hsa-mir-32
